# Cavitary Optic Disc Anomalies

Organism: Homo sapiens
Source: Rat Genome Database disease ontology annotations
Evidence codes: EXP inferred from experiment; IAGP association of genotype and phenotype

Genes annotated directly (1):
- MMP19 (matrix metallopeptidase 19): EXP from CTD; IAGP from ClinVar; IAGP from OMIM

Identifier: DOID:9009011
Synonyms: CODA; MMP19-related condition
Parent terms: is a Hereditary Eye Diseases
